Organism: Homo sapiens
Source: Enrichr library Rummagene transcription factors
Set type: gene sets mined from supplementary tables of open-access papers
Resource: https://rummagene.com/

Genes (19):
- ZDHHC22 (zDHHC palmitoyltransferase 22)
- THRA (thyroid hormone receptor alpha)
- PHYHIPL (phytanoyl-CoA 2-hydroxylase interacting protein like)
- DLL1 (delta like canonical Notch ligand 1)
- NEU4 (neuraminidase 4)
- SHD (Src homology 2 domain containing transforming protein D)
- HIP1R (huntingtin interacting protein 1 related)
- KLF15 (KLF transcription factor 15)
- DLL3 (delta like canonical Notch ligand 3)
- DSCAML1 (DS cell adhesion molecule like 1)
- RASL10A (RAS like family 10 member A)
- IGFN1 (immunoglobulin like and fibronectin type III domain containing 1)
- NOG (noggin)
- SMOC1 (SPARC related modular calcium binding 1)
- RFTN2 (raftlin family member 2)
- NDRG2 (NDRG family member 2)
- CDH20 (cadherin 20)
- SOX8 (SRY-box transcription factor 8)
- HES6 (hes family bHLH transcription factor 6)

Gene list: PMC7993731-aging-13-202614-s002.docx-1-ATOH8 ATOH8
Study: PMC7993731
